Organism: Schizosaccharomyces pombe
Source: PomBase single-locus phenotype annotations

Genes whose perturbation gives this phenotype (2):
- pdc2 (topoisomerase II-associated deadenylation-dependent mRNA-decapping factor): pdc2delta (deletion, cell growth assay) PMID:28031482
- pdc1 (protein pdc1): pdc1delta (deletion, quantitative PCR) PMID:23319050

Phenotype: abolished deadenylation-independent decapping of nuclear-transcribed mRNA
A cellular process phenotype observed in the vegetative growth phase of the life cycle in which deadenylation-independent decapping of nuclear-transcribed mRNA does not occur. All RNA decapping may be abolished, or one or more specific RNA molecules may be selectively affected.
Identifier: FYPO:0002041
Synonyms: absent deadenylation-independent decapping of nuclear-transcribed mRNA; deadenylation-independent decapping of nuclear-transcribed mRNA abolished; deadenylation-independent decapping of nuclear-transcribed mRNA abolished during vegetative growth
Parent terms: is a abnormal deadenylation-independent decapping of nuclear-transcribed mRNA
